# MP:0003721 increased tumor growth/size

Organism: Mus musculus
Source: Enrichr library MGI Mammalian Phenotype 2017
Set type: genes associated with a phenotype

Genes (34):
Cd226 Gzma Ppargc1a Gpr68 Pdcd1lg2 Itgb3 Sell Cxcl16 Plk3 Ifnar1 Hdac11 B3gnt6 Postn Adamts12 Map3k8 A4gnt Kit Tgm2 Mir122 Tnfsf10 Apc Ticam1 Bub1b S1pr2 Nr4a1
Rras2 Fkbpl H19 Klf10 Cygb Plcl1 Ifnb1 Icam1 Cdkn2a
